Pathway: Plasminogen activating cascade
Species: Rattus norvegicus
Database: PANTHER Pathway, Enrichment Map gene sets
Identifier: P00050
Note: members projected from human orthologs

Genes (13):
Fga Fgb Fgg Mmp1 Mmp13 Mmp3 Mmp9 Plat Plau Plg Serpinb2 Serpine1 Serpinf2
